Organism: Mus musculus
Source: miEAA, GO Annotations indirect mature

microRNAs (8):
- mmu-miR-741-3p
- mmu-miR-362-5p
- mmu-miR-1943-5p
- mmu-miR-3473a
- mmu-miR-3086-5p
- mmu-miR-509-3p
- mmu-miR-185-5p
- mmu-miR-882

microRNA set: N,N-dimethylaniline monooxygenase activity (GO:0004499)
